PDCD5
Homo sapiens, Harmonizome dataset Pathway Commons Protein-Protein Interactions

programmed cell death 5. This gene encodes a protein that is upregulated during apoptosis where it translocates rapidly from the cytoplasm to the nucleus. The encoded protein may be an important regulator of K(lysine) acetyltransferase 5 (a protein involved in transcription, DNA damage response and cell cycle control) by inhibiting its proteasome-dependent degradation. Pseudogenes have been identified on chromosomes 5 and 12 [provided by RefSeq, Dec 2010] (NCBI Entrez Gene Database, 9141)

Link: http://www.ncbi.nlm.nih.gov/gene/9141
Set type: interacting protein
Association: protein-protein associations from low-throughput or high-throughput protein-protein interaction data
Measurement: association by data aggregation

Genes (447):
VCL, MRPS34, VAPA, SEPTIN2, TIPIN, PUF60, DDX18, HLA-B, HNRNPDL, TUBB4B, RPL31, YTHDF2, CCT6B, RTCB, CCT5, EIF5B, ACTN4, EIF3F, RAB5C, RPS7, BZW2, MRPS6, TP53, KAT5, PGAM5,
PTGES3, LGALS1, GSTK1, H2BC11, UHRF1, TKT, ITGB1, CCT6A, PSMA5, NDUFV2, GMPS, RPLP2, TPM3, OBSL1, SF3B1, TCEAL1, MDM2, NACA, CPSF6, HNRNPH2, GNAI3, RPS24, ALDH1B1, ATP5F1A, MRPS23,
EMG1, U2AF1, STIP1, TARS1, NDUFA5, ACTBL2, PDAP1, ST13, RCC1, RPL29, CUL1, AHNAK, STOM, BAG2, RPL21, ACOT13, YWHAB, TNIK, MRPL13, RTRAF, EEF1B2, H2AZ2, SNRPE, DHX15, AP2B1,
CCDC8, PRPF19, PSMA2, RAC1, RBBP4, CFL1, AKR1C1, PGK1, PRMT5, EIF5, ILF3, IDI1, ALYREF, SMCHD1, HSPG2, TK1, RPS10, RPA1, RPL6, VBP1, PDLIM5, NOP58, RUVBL2, CLIC5, KDM3A,
POLR2C, TFRC, TTLL12, CSNK2A1, PPP2R1A, LRRC59, TGM2, TCEAL2, COMT, CBX3, FSCN1, CSNK2B, PA2G4, ARF6, RPL4, KPNB1, FDFT1, HDAC1, ERLIN2, NCBP1, SCRIB, RAB10, FEM1C, MCM2, PI4KA,
RAP1B, FAU, CAND1, PHGDH, KRT5, LDHA, RPS26, CLTB, NHP2, AP2A2, BROX, SF1, SUB1, SSBP1, MSN, SIPA1, PSMB3, COPE, YES1, TFAM, EEF1G, AARS1, EIF3K, GART, IPO4,
NAPA, MYL4, MCM3, CLIC2, CPSF7, HADHA, KRT1, UBE2L3, ATP5F1C, NAPG, NPM1, YWHAQ, SNRPA, TLN1, SSB, UBE2N, ZW10, VPS26A, CCT3, PCNA, AFDN, PFKP, SEC61B, DIMT1, ECPAS,
GLUD1, SKP1, SRI, TPR, TUBB6, IQGAP1, RALY, RPS25, CAPZB, RPL13A, H2AC1, UTP14A, YWHAH, ACP5, LASP1, ARPC4, STON2, ESYT1, TRIP13, KIDINS220, USP11, DDX6, OLA1, NAA15, H1-5,
NRF1, ZYX, HSPA5, BMP2K, LDHB, SRSF3, IGF2BP3, AP2M1, FLNB, NECAP2, DIAPH1, FLOT2, RAB7A, PHB1, C1QBP, RPN1, MYL12B, CCT4, EIF4A1, XRCC5, ARPC3, FARSB, PRPS2, UBC, YWHAE,
HNRNPF, IKBKE, SNRPD3, PSMG1, SRSF9, COPB1, PRKCB, FN1, DLD, VPS35, MDH2, EIF3B, PDHB, CCT2, KPNA2, APOBEC3C, RPL27A, PSMD11, PPID, ARL2, NAT10, RPL28, PDCD10, ITGA5, KRT10,
UBE2M, IMPDH2, ANXA1, RPL5, ATP6V1B2, HMGB1, SRSF1, SND1, RPA2, EEF1AKMT3, LSM12, YWHAG, SLC3A2, KRT2, VASP, AIMP2, HMGA1, MCM6, SEC24C, CACYBP, PPP2CA, RPS23, AP2A1, RPL23A, USP7,
MDN1, MYL6, YBX1, CEP126, KRT18, NUCLEOLIN, GAR1, RPL35, SET, RAE1, MYH10, DDX1, USP15, IGF2R, ESYT2, KDM1A, TCEAL4, G6PD, RPL15, ELAVL1, FLNA, ANP32B, PRDX3, ENO1, SNRPB,
RPS16, PSMG2, FERMT3, RPL8, SEC23B, RNH1, SF3A3, PDIA6, DHX30, MYH9, FUS, PKM, QKI, ACLY, ITGA4, KARS1, ILK, HNRNPK, PSMC6, FEM1A, STX4, KRT31, UBE2D3, CUL2, SYNCRIP,
SMAP2, RPS15, NUP155, CNOT1, MAP4, EIF4H, VPS28, PPP1CA, EPB41, YWHAZ, PICALM, RIF1, DNAJB1, RAP2B, ATP5F1B, ACACA, PELP1, EPS15, CORO1B, EPN1, CAP1, CORO1C, CLNS1A, SNU13, FBXW8,
SAR1A, TRAP1, LRIF1, RAB35, PRPF4, IPO5, PRMT1, SUPT5H, H2BC12L, ITGAV, LRBA, KANK2, PAFAH1B2, CAPZA1, USP39, RBM12, WDR77, GTPBP4, NDUFS3, XPO1, POLR1C, HMGB2, NUP210, CUL7, SPTBN1,
DDX47, NDUFA2, MRPS28, HSPA1B, GSTO1, SNAP23, CNN2, RCC2, STXBP3, PDCL3, CLTC, GDI2, CELF2, SLC25A1, SNRNP70, RSU1, RPL36, RPL14, ABCF1, VHL, PSMB1, PSMB2, NUP205, GALE, CPNE1,
EEF2, SEC22B, FLOT1, DAB2, IGBP1, RPL7, ARF1, NDUFA9, LMNA, ELOC, MAPRE1, PAICS, ACTR3, PSMB5, EIF1B, EFTUD2, MPP1, XRCC6, PFKL, CKAP5, RAB11B, MACF1, ARHGEF1, TUBG1, SRP14,
MCC, TTC9C, BAG6, RPL10A, MRTO4, RPL24, PSMA6, NUDT3, LCP1, QARS, CCT7, GLRX3, EIF2S3, RPL12, PRDX6, PFDN5, ALDOA, PSMD13, SEPTIN9, FEN1, ANXA2, NARS1
